Organism: Homo sapiens
Source: miEAA, NPInter mature

microRNAs (182):
hsa-miR-101-3p, hsa-miR-103a-2-5p, hsa-miR-106a-3p, hsa-miR-106b-3p, hsa-miR-10a-3p, hsa-miR-10b-3p, hsa-miR-1184, hsa-miR-1206, hsa-miR-1207-3p, hsa-miR-1226-3p, hsa-miR-1236-3p, hsa-miR-1237-3p, hsa-miR-1252-5p, hsa-miR-125a-3p, hsa-miR-125b-1-3p, hsa-miR-126-3p, hsa-miR-1279, hsa-miR-128-3p, hsa-miR-1283, hsa-miR-1301-3p, hsa-miR-1304-5p, hsa-miR-130a-3p, hsa-miR-130b-3p, hsa-miR-132-3p, hsa-miR-1323,
hsa-miR-137-3p, hsa-miR-140-3p, hsa-miR-142-3p, hsa-miR-146a-3p, hsa-miR-146b-3p, hsa-miR-1470, hsa-miR-148a-3p, hsa-miR-148b-3p, hsa-miR-152-3p, hsa-miR-15a-3p, hsa-miR-16-1-3p, hsa-miR-16-2-3p, hsa-miR-17-3p, hsa-miR-1825, hsa-miR-185-3p, hsa-miR-186-3p, hsa-miR-1914-3p, hsa-miR-193b-3p, hsa-miR-194-5p, hsa-miR-195-3p, hsa-miR-196a-3p, hsa-miR-1972, hsa-miR-199a-3p, hsa-miR-199b-3p, hsa-miR-202-3p,
hsa-miR-205-3p, hsa-miR-20a-3p, hsa-miR-20b-3p, hsa-miR-21-3p, hsa-miR-2113, hsa-miR-212-3p, hsa-miR-216a-3p, hsa-miR-218-1-3p, hsa-miR-22-3p, hsa-miR-222-3p, hsa-miR-224-3p, hsa-miR-2278, hsa-miR-23a-3p, hsa-miR-23b-3p, hsa-miR-23c, hsa-miR-26a-1-3p, hsa-miR-26a-2-3p, hsa-miR-27a-3p, hsa-miR-27b-3p, hsa-miR-297, hsa-miR-29a-3p, hsa-miR-29b-2-5p, hsa-miR-29c-3p, hsa-miR-300, hsa-miR-301a-3p,
hsa-miR-301b-3p, hsa-miR-302a-3p, hsa-miR-3065-3p, hsa-miR-30a-3p, hsa-miR-30d-3p, hsa-miR-30e-3p, hsa-miR-3123, hsa-miR-3125, hsa-miR-3136-5p, hsa-miR-3138, hsa-miR-3148, hsa-miR-3163, hsa-miR-3176, hsa-miR-3180-3p, hsa-miR-3182, hsa-miR-3187-3p, hsa-miR-32-3p, hsa-miR-3201, hsa-miR-329-3p, hsa-miR-331-3p, hsa-miR-338-3p, hsa-miR-340-3p, hsa-miR-362-3p, hsa-miR-3681-3p, hsa-miR-373-3p,
hsa-miR-374b-3p, hsa-miR-377-3p, hsa-miR-381-3p, hsa-miR-410-3p, hsa-miR-411-3p, hsa-miR-4251, hsa-miR-4276, hsa-miR-4282, hsa-miR-4290, hsa-miR-4295, hsa-miR-4302, hsa-miR-4306, hsa-miR-4308, hsa-miR-431-3p, hsa-miR-4311, hsa-miR-4315, hsa-miR-4319, hsa-miR-4324, hsa-miR-449c-3p, hsa-miR-450b-3p, hsa-miR-454-3p, hsa-miR-455-3p, hsa-miR-466, hsa-miR-485-3p, hsa-miR-488-3p,
hsa-miR-493-3p, hsa-miR-500a-3p, hsa-miR-507, hsa-miR-508-3p, hsa-miR-513a-3p, hsa-miR-515-3p, hsa-miR-517-5p, hsa-miR-517c-3p, hsa-miR-519d-3p, hsa-miR-519e-3p, hsa-miR-520d-3p, hsa-miR-520f-3p, hsa-miR-520g-3p, hsa-miR-520h, hsa-miR-524-3p, hsa-miR-526b-3p, hsa-miR-545-3p, hsa-miR-548a-3p, hsa-miR-548b-3p, hsa-miR-548c-3p, hsa-miR-548e-3p, hsa-miR-548f-3p, hsa-miR-548m, hsa-miR-548n, hsa-miR-548o-3p,
hsa-miR-548t-5p, hsa-miR-548u, hsa-miR-548x-3p, hsa-miR-554, hsa-miR-556-3p, hsa-miR-557, hsa-miR-559, hsa-miR-561-3p, hsa-miR-580-3p, hsa-miR-584-5p, hsa-miR-589-3p, hsa-miR-590-3p, hsa-miR-592, hsa-miR-597-5p, hsa-miR-603, hsa-miR-607, hsa-miR-616-3p, hsa-miR-619-3p, hsa-miR-622, hsa-miR-624-3p, hsa-miR-630, hsa-miR-636, hsa-miR-646, hsa-miR-670-3p, hsa-miR-675-3p,
hsa-miR-760, hsa-miR-762, hsa-miR-770-5p, hsa-miR-877-3p, hsa-miR-922, hsa-miR-93-3p, hsa-miR-98-5p

microRNA set: LMNB1
